Organism: Arabidopsis thaliana
Source: Gene Ontology annotations
Aspect: molecular function
Evidence codes: IBA biological aspect of ancestor; IDA direct assay; IEA electronic annotation

Genes annotated directly (9):
- AT3G47190 (2-oxoglutarate (2OG) and Fe(II)-dependent oxygenase superfamily protein): enables, IDA PMID:32661062; IBA
- AT5G58660 (2-oxoglutarate (2OG) and Fe(II)-dependent oxygenase superfamily protein): enables, IDA PMID:32661062; IBA
- ATGA2OX1: enables, IDA PMID:10200325; IEA; IBA
- ATGA2OX3: enables, IDA PMID:10200325; IEA; IBA
- GA2OX2: enables, IDA PMID:10200325; IEA; IBA
- GA2OX4: enables, IDA PMID:16139211; IEA; IBA
- GA2OX6: enables, IDA PMID:18805991
- GA2OX7: enables, IDA PMID:12509528
- GA2OX8: enables, IDA PMID:12509528

Shown not to apply (3):
- GA2OX7 : enables, IDA PMID:12509528
- GA2OX8 : enables, IDA PMID:12509528
- GA2OX6 : enables, IDA PMID:18805991

GO term: gibberellin 2-beta-dioxygenase activity
Catalysis of the reaction: a gibberellin + 2-oxoglutarate + O2 = a 2-beta-hydroxygibberellin + succinate + CO2.
Identifier: GO:0045543
Synonyms: gibberellin 2-oxidase activity
Parent terms: is a 2-oxoglutarate-dependent dioxygenase activity
